GO term: regulation of ephrin receptor signaling pathway
Species: Rattus norvegicus
Database: Gene Ontology annotations
Description: Any process that modulates the frequency, rate or extent of ephrin receptor signaling pathway.
Identifier: GO:1901187
Synonyms: regulation of Eph receptor signaling pathway; regulation of Eph receptor signalling pathway
Parent terms: is a regulation of signal transduction
Regulates: regulates ephrin receptor signaling pathway
Child terms with annotated genes: positive regulation of ephrin receptor signaling pathway (1)
Aspect: biological process
Evidence codes: ISO sequence orthology

Genes annotated directly (1):
- Anks1a (ankyrin repeat and sterile alpha motif domain containing 1A): acts upstream of or within, ISO

Further genes annotated to more specific terms (1):
Rbpj
